Organism: Homo sapiens
Source: Enrichr library Rummagene signatures
Set type: gene sets mined from supplementary tables of open-access papers
Resource: https://rummagene.com/

Labelled down (466):
PLD6, SLC2A10, WFS1, CXCL14, LY6E, TAFA5, TTN, PGR, NQO1, LAMP1, GRIPAP1, PCIF1, APCDD1, SHC2, NCK1, SLC27A6, TMEM220, GAN, PGF, DPY19L3, AMMECR1, RBM15, MSC, PIK3CA, FARP1,
GMEB1, ATRN, MOB3B, PCED1A, QKI, CLIC6, PLD1, ABCB4, PRRG1, DNAJA4, SNX10, GLYR1, COCH, WIF1, ZBTB24, MCOLN3, KBTBD11, HSPA14, ELMO1, RAPGEF6, BIRC3, ARMC8, VSIR, ZNF853, SLC33A2,
CHDH, WHAMM, PLEKHG1, ABL2, MPHOSPH8, RAB30, NFKBIE, ANXA3, COQ10B, RMND5B, STAT3, GPR176, SLC35F6, RNF157, DIP2B, RAB38, MACROH2A2, MED23, CERS4, H2AC4, ELL, FST, TP53I11, GBP3, IFNGR1,
STAT1, ANGPTL2, TNFRSF11B, AIFM2, KIAA1549, NIPBL, FUT4, TBX2, ZGPAT, RAD18, DTX4, ABHD13, DIPK1A, BTN2A3P, TAC3, JMJD7, ENTPD3, ZC3H7B, CTSH, CNST, DCAF7, PHF20, MAN2A2, CTSC, VMA12,
COLEC10, RGCC, CNOT3, SLITRK5, PSMB10, RASSF2, ARID5A, CDIP1, RBPMS2, SOCS2, CPVL, PRR5, ADGRL2, DENND2A, TRPC6, LY6K, SIPA1L2, ATOSA, DOCK4, ZRANB1, ZSCAN25, SLITRK2, SVEP1, SCLT1, GGA2,
MDFIC, EWSR1, PCED1B, TPST1, ZNF638, GOLGA4, ATRNL1, SDE2, RASA2, SLC12A7, GBA1, SOCS1, KDM5A, PPP6C, FAM174B, SLC18B1, MCPH1, PRRG3, CASP5, SNCA, PGAP4, HPS1, TRMT9B, FHL1, TTC39C,
PREX1, CA5B, PCSK2, NFKB1, PRXL2A, NUDT9, DCAF8, FAM162B, MAPT, SLC39A4, GBP1, NAGA, FAM89A, DPY19L1, SIN3A, DUSP16, MOV10L1, PFDN6, SLC9A9, OPLAH, SELENOO, ZNF24, ITIH5, ISOC1, KIF26A,
TJP2, LATS2, DENND2B, ADRB2, TM7SF2, NDUFS1, MYO3B, SMU1, GRIP1, UVRAG, GFRA1, MATN2, FAM124A, HNRNPH1, PALD1, CDC14B, SON, CAND1, SACK1H, STAMBPL1, LRIG2, LARGE1, VPS13D, RAB15, G6PD,
ECHDC3, GJC1, CD302, SBF2, MREG, KMT5B, C1GALT1C1, HIRA, SLC25A12, CHD2, ETS1, HNRNPA1L2, TMEM176B, SLC15A3, EXOC2, SEMA4D, TXLNA, PRDM2, FBXL16, MAP3K14, GALT, DCLK2, VSTM4, FIP1L1, GNAZ,
PARP14, PTGER3, FGFR1, WDR70, TNKS2, UBASH3B, TOX, FBXL17, ST8SIA1, TDRP, TIPARP, CAND2, ST6GALNAC3, PAG1, CEBPD, DCN, COL6A6, LARP1B, NCKAP5, TMEM176A, GSPT1, CNNM2, TMEM185A, SDC3, ALDH16A1,
RRAGD, ZCCHC14, MAP7, GBP5, SNRNP35, ARMH3, TWIST2, STOM, CORIN, TCIM, NR0B1, SPIDR, GRHL1, SLC67A2, TTC17, UBA7, CCDC149, ZNF746, SPRY1, SOD3, PID1, BTN2A2, TUB, RGS11, EMILIN2,
MMP8, RHBDD2, GDF10, MN1, FNIP1, SDK2, P2RX4, DLST, MAN2B1, GCN1, NUCKS1, FOXF2, LPCAT3, ETNK1, GPC3, TIAM2, H2AC8, ADRB1, AMIGO2, DAAM2, BMP4, ANKRD6, GABRE, RAB11FIP1, SAMHD1,
CYP27A1, TRPM3, MCOLN1, CD83, E2F3, SERTAD3, SRSF5, ZNF280D, FDX1, ABCF1, VPS16, ZNF655, PTCH1, NAP1L2, CTPS2, ZNF536, DISP1, KIF1B, GTF2I, PKP4, TCF12, ENTPD1, APOLD1, SLC25A20, GGT7,
PGD, EXOC6B, CASK, CCDC50, MAP3K5, MMP27, ZFP36, SYNGR1, IL17RB, IL6ST, ELOA, RBPJ, KCTD10, TSTD1, DDOST, ZDHHC23, IL15RA, HNRNPL, SPON1, RFX5, MAPK8, SLC37A1, LPAR1, STRBP, TSC22D1,
CCNL1, RIPPLY3, ZBTB20, PELI2, CARS1, ARHGEF3, MLPH, LGALSL, NUP160, CTSD, PSEN2, FAM169A, UBALD2, KIAA0040, CCDC12, PDCD5, ADNP2, RGL1, ASXL1, IRF1, GGTA1, CTSZ, ARHGEF9, PPP4R3B, ZNF518B,
NBEA, ARID5B, APOL6, THBS4, ITGA8, ORMDL1, IDH2, CYFIP2, FZD5, SAMD4A, RPRD1A, PARP9, ARIH2, FYN, ZNF608, ZNF275, DPP7, TSPAN33, MOB3C, GBP2, FAM13A, ZFYVE28, STK32B, ING3, HHEX,
NCOA1, RASGRP3, INSYN1, FASTKD5, FLT3LG, SPPL2A, HUNK, TC2N, SLC25A44, CSF1, SOCS3, BSDC1, CD274, RIMKLB, KCNH2, KCNS2, CCNJ, HNRNPA1, ACSL4, EGFL6, ISM1, POR, FDFT1, CHD6, SLCO3A1,
INO80D, MXD4, CCDC148, PDCD6IP, ACOX2, TCTN3, C1R, HNRNPA1L3, SAMD12, LDLRAD4, PROSER2, ALS2CL, SLC16A14, ADGRD1, SEMA6A, TGFBR3, ROBO2, MELTF, ZNF35, FOXD2, FSTL5, ARMCX4, CDC14C, PLCL1, BROX,
RANGAP1, SERP2, ST6GALNAC5, CALD1, CASP4, PDZRN3, SPRY4, CIART, INMT, S100A6, BTN2A1, QSOX1, CASP1, USP46, RSPO1, ITM2C

Set: PMC7136968-EMMM-12-e11466-s004.xlsx-GeneSets-CAF Down - Oral SCC CAF Vs Oral Fb - GSE38517
Study: PMC7136968, GSE38517
